TG(20:3(5Z,8Z,11Z)/20:4(8Z,11Z,14Z,17Z)/22:5(4Z,7Z,10Z,13Z,16Z))
Homo sapiens, Harmonizome dataset HMDB Metabolites of Enzymes

Link: http://www.hmdb.ca/metabolites/HMDB51329
Set type: metabolite
Association: protein-metabolite associations by manual literature curation
Measurement: association by literature curation

Genes (34):
APOA1, APOA4, APOA5, APOB, APOC3, APOE, CD36, CEL, CES1, CETP, CPT1A, CPT1B, CPT2, DGAT1, DGAT2, LIPA, LIPC, LIPE, LIPF, LIPG, LPL, MGLL, MOGAT1, MOGAT2, MOGAT3,
MTTP, P4HB, PLB1, PNLIP, PNLIPRP1, PNLIPRP2, PNPLA3, PNPLA4, SLC27A1
